Organism: Danio rerio
Source: FishEnrichr library GO Biological Process 2018
Set type: genes annotated to a Gene Ontology biological process

Genes (26):
blm, brca2, ercc4, fan1, fbh1, hus1, mcm9, mms22l, mre11a, nabp1a, nbn, nsmce1, rad51, rad52, rbbp8, recql, recql4, recql5, rpa1, rpa3, sem1, sfr1, tonsl, ube2nb, wrn,
zswim7

Set: recombinational repair (GO:0000725)
